Gene list: PDHA2
Species: Homo sapiens
Database: Harmonizome dataset Pathway Commons Protein-Protein Interactions
Description: pyruvate dehydrogenase (lipoamide) alpha 2.  (NCBI Entrez Gene Database, 5161)
Link: http://www.ncbi.nlm.nih.gov/gene/5161
Set type: interacting protein
Association: protein-protein associations from low-throughput or high-throughput protein-protein interaction data
Measurement: association by data aggregation

Genes (321):
ABCA1, ABCA9, ABCB1, ABRA, ACACA, ACACB, ACTC1, ADAMTS20, ADNP, AGK, AGPAT1, AHNAK, AHNAK2, AIFM2, AJAP1, ALPK3, ANLN, AP4B1, ARFGAP1, ARG1, ARID4B, ARID5B, ATM, ATP5F1C, ATP5PO,
ATP6V1D, BAHCC1, BICRA, BPTF, BRD10, BRWD1, BUB1, C4A, CACNA1G, CALCOCO2, CALD1, CAND1, CAVIN3, CBFB, CCM2L, CDC26, CDC42EP1, CDK5RAP2, CDV3, CENPV, CEP170, CEP55, CFAP91, CFL1, CHAF1B,
CKAP4, CLEC11A, CLSTN1, CNOT11, CNOT4, CNTN5, COPS5, CPSF2, CROCC, CSF1, CSMD2, CTBP1, CTR9, CUL3, CYBA, CYP2U1, DACT1, DDX24, DDX47, DDX51, DENND3, DENND6B, DHX58, DIP2B, DIRAS2,
DLAT, DNAH8, DNAJB12, DPM1, DUSP15, DYNC1LI1, DYNLRB1, EHHADH, ELFN1, EP400, EPC1, ERBIN, ERP44, ETV3, ETV6, EXOSC1, FAF2, FAM117B, FANCM, FASTKD1, FERMT3, FLNA, FN1, FOSL2, FOXC2,
FRMD6, FRMPD4, FZD10, FZR1, GABRR1, GEMIN5, GFPT1, GPR158, GSK3B, GTF3C4, H1-1, H2AC4, H2AZ1, H2BC14, H3-3A, HADHB, HCFC2, HIRA, HK1, HNRNPC, HNRNPU, HOXA10, HOXB5, HSD17B4, HSPB1,
IGF2BP2, IL16, IL1B, IMMT, INSM1, ITGAL, JUN, KALRN, KANK2, KARS1, KCNG3, KIAA0319, KIF12, KIF20B, KLF10, KMT2A, LBX2, LCN12, LGALS1, LGALS7B, LIMS1, LOX, LRP1B, LUZP1, MAGEB10,
MAGI1, MAP1A, MAP3K1, MAP3K5, MAP3K7, MAP7D1, MAST4, MATN4, MAX, MCF2L2, MCM4, MCTP2, MED12L, MFHAS1, MIB1, MIDEAS, MRGBP, MRPL14, MRTFA, MSMO1, MTRF1, MUC3A, MUC5AC, MYC, MYO18A,
MYO1D, NAIP, NAV3, NCOR1, NCOR2, NFIL3, NOMO2, NPC1L1, NPR1, NPTX2, NRDC, NUP98, OBSCN, OPHN1, OTUD4, PADI2, PALD1, PCBP2, PDHB, PDK1, PDK2, PDK3, PDK4, PDLIM4, PDS5B,
PFDN2, PGD, PHF20, PHF6, PITX2, PKM, PLA2G4A, PLEKHH1, PLOD2, PML, POLG, POLR3A, POP4, PPA2, PPIP5K2, PPP2R3B, PREX2, PRG4, PRKAR1B, PRR11, PRRC2A, PSMA3, PSMC1, PSMD2, PTBP1,
QPCTL, RAB11FIP5, RAD50, RAG1, RALGAPA1, RBFA, RBFOX2, RBM10, RBM39, RFX7, RIMS2, RPL26L1, RPP30, RPRD2, RPS16, RPS2, RPS21, RPS27L, RRM1, RRP1B, RUNX1, RUNX2, SACS, SAMD9L, SBNO2,
SDF4, SDHA, SEC11C, SERPINH1, SETX, SGO2, SH3RF1, SHANK2, SHE, SIPA1L3, SLC25A10, SMARCA5, SMC6, SMTN, SMYD4, SNRPD2, SNRPF, SNX19, SPATA31H1, SQOR, ST6GALNAC6, SUCLG1, SUCLG2, SYNE1, TAF2,
TBL2, TDG, TENM2, TEX2, TMEM131L, TMPRSS11A, TNFRSF18, TNPO1, TNR, TNS2, TPH1, TPP1, TRABD2A, TRAK1, TRAP1, TRPM1, TRRAP, TUBA4A, TUBB3, TUBB6, TUFM, TXN, UBA1, UBA52, UBTF,
UQCRFS1, USP10, USP36, USP48, WDFY3, WIPF1, XKRX, XYLT1, YAF2, ZBTB18, ZBTB40, ZC3H18, ZC3H7B, ZFHX3, ZNF106, ZNF354B, ZNF541, ZNF586, ZNF703, ZNF740, ZZEF1
